Organism: Danio rerio
Source: ZFIN single-gene phenotypes, by affected structure or process
Aspect: biological process

Genes whose perturbation gives this phenotype (43):
- mzr: (quality) mzr<s130> ZDB-PUB-060503-2
- grk1b (G protein-coupled receptor kinase 1 b): (decreased process quality) grk1b<nc201/nc201> ZDB-PUB-181030-6
- snev: (quality) snev<s102> ZDB-PUB-060503-2
- dlat (dihydrolipoamide S-acetyltransferase (E2 component of pyruvate dehydrogenase complex)): (absent) dlat<a13/a13> (AB) ZDB-PUB-060503-2; (absent) dlat<m631/m631> (AB) ZDB-PUB-060503-2
- lhx2b (LIM homeobox 2b): (quality) lhx2b<s385> ZDB-PUB-060503-2; (arrested) lhx2b<tv42z/tv42z> ZDB-PUB-970210-35
- get1 (guided entry of tail-anchored proteins factor 1): (decreased occurrence) get1<hi1482Tg/hi1482Tg> ZDB-PUB-160610-10
- bld: (quality) bld<s394> ZDB-PUB-060503-2
- gnat2 (G protein subunit alpha transducin 2): (quality) gnat2<s377> ZDB-PUB-060503-2
- bru: (absent) bru<s3556> ZDB-PUB-060503-2
- walk: (quality) walk<s536> ZDB-PUB-060503-2
- dada: (quality) dada<s503> ZDB-PUB-060503-2
- miss: (quality) miss<s522> ZDB-PUB-060503-2
- blin: (quality) blin<s573> ZDB-PUB-060503-2
- adgrv1 (adhesion G protein-coupled receptor V1): (decreased process quality) adgrv1<rmc22/rmc22> (AB) ZDB-PUB-230628-53
- nphp3 (nephronophthisis 3): (disrupted) WT + MO3-nphp3 ZDB-PUB-120416-1
- mich: (quality) mich<s314> ZDB-PUB-060503-2
- gucy2f (guanylate cyclase 2F, retinal): (decreased process quality) WT + MO1-gucy2f ZDB-PUB-120305-2; (decreased process quality) WT + MO2-gucy2f ZDB-PUB-120305-2
- ift54 (intraflagellar transport 54): (absent process) traf3ip1<tp49d/tp49d> ZDB-PUB-240613-8; (arrested) traf3ip1<tp49d/tp49d> ZDB-PUB-031001-9
- laj: (quality) laj<s304> ZDB-PUB-060503-2
- occ: (decreased process quality) occ<w234/w234> (AB) ZDB-PUB-170420-6
- unc119b (unc-119 lipid binding chaperone B): (disrupted) WT + MO1-unc119b ZDB-PUB-120416-1
- dln: (quality) dln<s518> ZDB-PUB-060503-2; (quality) dln<s393> ZDB-PUB-060503-2
- chm (CHM Rab escort protein): (disrupted) chm<ru848/ru848> ZDB-PUB-070330-8
- nebo: (quality) nebo<s342> ZDB-PUB-060503-2
- poa: (absent) poa<m724> (AB) ZDB-PUB-060503-2
- shir: (quality) shir<s362> ZDB-PUB-060503-2
- edpo: (quality) edpo<s371> ZDB-PUB-060503-2
- ush2a (Usher syndrome 2A (autosomal recessive, mild)): (decreased process quality) ush2a<zf3378/zf3378> (AB) ZDB-PUB-200131-7; (decreased process quality) ush2a<rmc1/rmc1> (TL) ZDB-PUB-220609-1
- grk7a (G protein-coupled receptor kinase 7a): (increased process quality) grk7a<nc200/nc200> ZDB-PUB-181030-6
- rp2 (RP2 activator of ARL3 GTPase): (decreased process quality) rp2<hzu1/hzu1> (AB) ZDB-PUB-150603-4
- exa: (quality) exa<s174> ZDB-PUB-060503-2
- gucy2d (guanylate cyclase 2D, retinal): (quality) gucy2d<s125> ZDB-PUB-060503-2; (quality) gucy2d<s376> ZDB-PUB-060503-2
- lrpap1 (low density lipoprotein receptor-related protein associated protein 1): (process quality) lrpap1<zf3843/zf3843> ZDB-PUB-221021-3
- stil (STIL centriolar assembly protein): (process quality) stil<da15/+> ZDB-PUB-000309-36
- pde6c (phosphodiesterase 6C, cGMP-specific, cone, alpha prime): (arrested) pde6c<w59/w59> ZDB-PUB-071219-20
- atp5if1a (ATP synthase inhibitory factor subunit 1a): (decreased process quality) atp5if1a<tq209/tq209> ZDB-PUB-180606-3
- slc17a6b (solute carrier family 17 member 6b): (decreased occurrence) slc17a6b<tc257z/tc257z> ZDB-PUB-070122-7
- unm_t30433: (disrupted) unm_t30433<t30433> (TU) ZDB-PUB-060606-1
- lrp2a (low density lipoprotein receptor-related protein 2a): (disrupted) lrp2a<mw1/mw1> ZDB-PUB-110706-13; (process quality) lrp2a<mw1/mw1> ZDB-PUB-141022-2; (decreased process quality) lrp2a<mw1/mw1> ZDB-PUB-110503-7
- arr3a (arrestin 3a, retinal (X-arrestin)): (disrupted) WT + MO1-arr3a ZDB-PUB-110214-14
- col4a5 (collagen type IV alpha 5 chain): (quality) col4a5<s510> ZDB-PUB-060503-2; (quality) col4a5<s530> ZDB-PUB-060503-2
- per1b (period circadian clock 1b): (decreased sensitivity of a process response to light stimulus) per1b<sus001Tg/sus001Tg> (AB) ZDB-PUB-171122-2
- get3 (guided entry of tail-anchored proteins factor 3, ATPase): (decreased occurrence) WT + MO1-get3 ZDB-PUB-160610-10

Further genes annotated to more specific terms (20):
sacs, fad, cacna1fa, si:ch211-185a18.2, myo7aa, cerkl, ush1c, pdzk1, lamc1, pdhb, lamb1a, cep290, gpr179, blc, rpgrip1, rp1l1a, rer1, grm6b, nyx, cc2d2a

Phenotype: visual perception
The series of events required for an organism to receive a visual stimulus, convert it to a molecular signal, and recognize and characterize the signal. Visual stimuli are detected in the form of photons and are processed to form an image.
Identifier: GO:0007601
Synonyms: sense of sight; sensory visual perception; vision
Parent terms: is a sensory perception of light stimulus
Child terms with annotated genes: detection of light stimulus involved in visual perception (22)
